Organism: Caenorhabditis elegans
Source: Gene Ontology annotations
Aspect: biological process
Evidence codes: IMP mutant phenotype

Genes annotated directly (1):
- met-2 (Histone-lysine N-methyltransferase met-2): involved in, IMP PMID:21909284

Further genes annotated to more specific terms (4):
- mei-1 (Meiotic spindle formation protein mei-1)
- pch-2 (Putative pachytene checkpoint protein 2)
- ppfr-1 (Serine/threonine-protein phosphatase 4 regulatory subunit 1)
- dpy-28 (Condensin complex subunit 1)

GO term: negative regulation of meiotic nuclear division
Any process that stops, prevents, or reduces the frequency, rate or extent of meiosis.
Identifier: GO:0045835
Synonyms: down regulation of meiosis; down-regulation of meiosis; downregulation of meiosis; negative regulation of meiosis
Parent terms: is a negative regulation of cell cycle process; is a regulation of meiotic nuclear division; is a negative regulation of meiotic cell cycle; is a negative regulation of nuclear division
Regulates: negatively regulates meiotic nuclear division
Child terms with annotated genes: negative regulation of reciprocal meiotic recombination (1); meiotic recombination checkpoint signaling (1); negative regulation of meiotic spindle elongation (2)
